poly(ADP-ribose) glycohydrolase activity
Homo sapiens, Gene Ontology annotations

Catalysis of the hydrolysis of poly(ADP-ribose) at glycosidic (1''-2') linkage of ribose-ribose bond to produce free ADP-ribose.

Identifier: GO:0004649
Parent terms: is a hydrolase activity, hydrolyzing O-glycosyl compounds
Aspect: molecular function
Evidence codes: EXP inferred from experiment; IBA biological aspect of ancestor; IDA direct assay; IEA electronic annotation; IMP mutant phenotype; TAS traceable author statement

Genes annotated directly (2):
- ADPRS (ADP-ribosylserine hydrolase): enables, EXP PMID:16278211; IDA PMID:17075046; EXP PMID:22433848; IDA PMID:30830864; 8 more
- PARG (poly(ADP-ribose) glycohydrolase): enables, IDA PMID:15450800; EXP PMID:21892188; IDA PMID:22673905; IDA PMID:23474714; 11 more
